GO term: protein disulfide isomerase activity
Species: Dictyostelium discoideum
Database: Gene Ontology annotations
Description: Catalysis of the rearrangement of both intrachain and interchain disulfide bonds in proteins.
Identifier: GO:0003756
Synonyms: disulphide bond formation; protein disulfide-isomerase; protein disulphide isomerase activity; protein thiol-disulfide exchange; protein thiol-disulphide exchange
Parent terms: is a intramolecular oxidoreductase activity, transposing S-S bonds; is a catalytic activity, acting on a protein
Aspect: molecular function
Evidence codes: IBA biological aspect of ancestor; IEA electronic annotation; IGI genetic interaction; ISS sequence or structural similarity

Genes annotated directly (6):
- DDB_G0275025 (hypothetical protein): enables, IEA
- pdi1 (protein disulfide isomerase): enables, IGI with SGD:S000000548 PMID:11029049; IEA; IBA
- pdi2 (protein disulfide isomerase): enables, IEA; ISS; IBA
- trxC (hypothetical protein): enables, ISS
- trxD (hypothetical protein): enables, ISS
- trxE (hypothetical protein): enables, ISS

Genes annotated directly: enables, IBA (4):
DDB_G0267952, DDB_G0280773, DDB_G0293378, DDB_G0295811
